Organism: Homo sapiens
Source: ChEA3 tissue library, cervix
Content: genes co-expressed with the factor in samples of this tissue

Co-expressed genes (300):
SP3P, HCRTR2, ADAM2, SUMO1P1, SEMA3E, TINAG, PARP1P2, TP53TG3GP, TUBB2B, LY6H, ADAM18, C2orf69P1, CCDC140, MRPS36P5, ZNF705G, REG3G, MYOZ2, CACNG7, NMS, KISS1R, KIF1A, PALM3, CUX2, RP11-432M8.17, CCDC63,
PIANP, CYP1D1P, HMX1, SEMA3D, DSCR4, RP11-257I8.1, MMRN1, RNF128, PPP1R1A, GATA4, TUBB4A, MAGEA4, RP11-536C10.17, GNAT3, CDRT15P10, NF1P8, SCG2, KIF5A, KLHDC8A, SYT3, DEFB134, MED15P8, GRID2, KIF5C, DCDC2,
CTNNA3, RP11-536C10.20, SNCB, PPM1E, TP53TG3C, TGIF2LX, IGLON5, AC243734.1, RGS4, TRIML1, SOX2, MKNK2P1, RP11-364B14.3, TRIM49D2, PAX2, AC133551.1, TP53TG3F, GABRD, RP11-191H23.1, SLC8A2, ZSCAN1, GLDC, SOSTDC1, NALF2, PRRT4,
TMEM179, NF1P10, RP11-510P12.1, RNASEH1P1, RAB39B, RXFP2, CLUHP4, HSPA1B, PRR36, FOXG1, ERHP2, SOCS5P5, TMEM183AP1, NLRP4, OTOL1, RP11-261B23.1, FGFR3P5, GS1-600G8.4, KCNH2, CAMKV, RP11-436H11.1, TOX, SYN1, CDH18, TRIM48,
CA8, RP5-1033K19.2, TBC1D3P1, HTR6, AC092013.1, NF1P7, KAAG1, HBQ1, MRPL9P1, CACNA2D2, RP11-746M1.2, EFNB3, SPMIP2, MLLT10P2, BEND4, SOX8, RP11-129H15.1, CARD18, NR5A2, SLC32A1, TMEM88, OLIG2, AC004159.1, RFPL4B, RP11-404K5.1,
RP11-609L23.2, OLFM3, SCAMP5, RP11-47A17.2, ADGRG6, KB-1582A10.2, KRTAP5-6, LINGO1, PRAMEF12, LIN28B, RP5-961K14.1, CRMP1, SPRY1, MEIOB, COL26A1, KIRREL2, ATXN3L, RP11-554D14.4, MAGEA10, NXPH1, ACTL6B, KCNQ2, PCSK1N, MAGEC1, LRRC3B,
TATDN2P3, NKX2-5, CTD-2319I12.9, PDE4DIPP1, CEND1, RPL5P20, ZNF280A, DNAJA1P5, NMBR, RP11-554D14.2, RARRES2P6, VAX1, ZNF849P, OR8A1, HMGB3P18, USP44, DPP3P2, PANX3, REEP2, CADM2, XXBAC-BPG32J3.22, MAB21L2, RPL23AP80, SLC7A3, GJA3,
MAGEA5P, SRXN1, UGT3A2, TP53TG3B, RP11-15H7.2, C2orf72, FBLL1, ERBB4, GAGE10, CCKBR, RP1-186E20.1, TTBK1, DNAJB1, RSPH14, NKAIN1, ADGRB1, ISYNA1, CCDC92B, RP11-673C5.1, GTSF1, MAGEA2, HSP90AA1, APBB2, PNMA8A, AC136612.1,
ENTREP2, CBLN1, DASS-161H22.6, DIRAS1, CASP1P1, CYLC1, RP11-277E18.2, NDUFB11P1, RP11-536C10.9, DPYSL5, RAPGEF2, OR8A2P, NR2E1, PHF21B, ABCB10P4, HOXD1, PRAMEF34P, RP1-321E8.5, RNASEH1P2, RP11-178C3.8, PM20D1, LA16C-60G3.6, CIB2, ZNF705CP, EMID1,
RPE65, PDZD4, ATP1A3, CNGA4, ZFHX4, MGAT3, DUSP15, OTX2, CLUHP5, IGHV2OR16-5, AC104073.1, LUZP4P1, MGARP, GP1BB, NPPC, OR2H2, TUBB3, CFAP77, CNN2, PHLPP1, PRPF19P1, ZNF705D, DDX11L16, NEBL, ARL4A,
CH507-236L23.2, CH507-338C24.2, SLC25A5P7, RAB6B, MYH2, DUX4L19, DLGAP3, MLIP, HES6, CITED1, DYTN, SKIDA1, CES5AP1, MYT1, HSPA1A, CT476828.21, CT476828.5, MMD2, UCHL1, PALD1, CCDC106, MPPED1, DKKL1, DUX4L9, OR8Q1P,
AF146191.6, NCOR1P3, VAX2, SCGB3A2, TRIM49B, CDH19, TRIM53AP, MC4R, RP11-432M8.12, DDX53, CCT7P2, UQCRFS1P3, BARX2, AE000658.25, KCNC1, FECH, PTGER4P2, FAM236A, ERICH5, PNMA2, NPAS1, ZFHX2, DRD5P2, AC009477.7, HSPA8

Transcription factor: PAX3 (paired box 3)
